Organism: Homo sapiens
Source: DSigDB
Evidence: text mining of abstracts

Genes named with it (6):
- PTPN1 (protein tyrosine phosphatase non-receptor type 1): PMID 22121775, 22121775, 21514274, 24000798, 24000798, 20380650
- CEACAM1 (CEA cell adhesion molecule 1): PMID 22291762, 22633970, 23942321, 22876683, 22803437, 24926875
- ACP1 (acid phosphatase 1): PMID 22027896, 22112215, 24503422, 24073992, 21514274, 22094065
- LNPEP (leucyl and cystinyl aminopeptidase): PMID 23030390, 20869217, 23617076, 20345639, 22391804, 23305417
- ATP8A2 (ATPase phospholipid transporting 8A2): PMID 20035709, 20553964, 22636781, 20364293, 20048161, 20599570
- WDTC1 (WD and tetratricopeptide repeats 1): PMID 20364293, 20048161, 20599570, 21639850, 20658964

Compound: pNPP disodium hexahydrate
